Organism: Homo sapiens
Source: ScType database
Tissue: Immune_plus

Expressed markers (11):
- CD34 (CD34 molecule)
- TEK (TEK receptor tyrosine kinase)
- ESAM (endothelial cell adhesion molecule)
- EGFL7 (EGF like domain multiple 7)
- EMCN (endomucin)
- MCAM (melanoma cell adhesion molecule)
- KDR (kinase insert domain receptor)
- PECAM1 (platelet and endothelial cell adhesion molecule 1)
- VWF (von Willebrand factor)
- FLT1 (fms related receptor tyrosine kinase 1)
- RAMP2 (receptor activity modifying protein 2)

Cell type: Endothelial cell (Lung), Immune_plus
